# positive regulation of T cell apoptotic process

Organism: Homo sapiens
Source: miEAA, miRPathDB GO Biological process mature

microRNAs (2):
hsa-miR-125a-5p, hsa-miR-214-3p
